# dinucleotide phosphatase activity

Organism: Bos taurus
Source: Gene Ontology annotations
Aspect: molecular function
Evidence codes: IBA biological aspect of ancestor

Catalysis of the reaction: a dinucleotide + H2O = 2 mononucleotides.

Genes annotated directly (1):
- ENPP1 (ectonucleotide pyrophosphatase/phosphodiesterase 1): enables, IBA

Further genes annotated to more specific terms (6):
- FLAD1 (flavin adenine dinucleotide synthetase 1)
- NUDT17 (nudix hydrolase 17)
- ENPP5 (ectonucleotide pyrophosphatase/phosphodiesterase family member 5)
- SELENOO (selenoprotein O)
- NUDT12 (nudix hydrolase 12)
- NUDT6 (nudix hydrolase 6)

Identifier: GO:0004551
Synonyms: nucleotide pyrophosphatase activity
Parent terms: is a pyrophosphatase activity
Child terms with annotated genes: NAD+ diphosphatase activity (3); NADPH pyrophosphatase activity (1); NADH pyrophosphatase activity (5); FAD diphosphatase activity (2)
